Organism: Macaca mulatta
Source: Gene Ontology annotations
Aspect: biological process
Evidence codes: IBA biological aspect of ancestor; IEA electronic annotation; ISS sequence or structural similarity

Genes annotated directly (6):
- EGFR (epidermal growth factor receptor): involved in, IBA; IEA
- ERBB4 (erb-b2 receptor tyrosine kinase 4): involved in, IBA
- ERBB3 (erb-b2 receptor tyrosine kinase 3): involved in, IBA
- FGF7 (fibroblast growth factor 7): involved in, IBA
- YAP1 (Yes1 associated transcriptional regulator): involved in, IEA; IBA
- ERBB2 (erb-b2 receptor tyrosine kinase 2): involved in, IBA; IEA

Genes annotated directly: involved in, IEA (18):
BAD, BMP4, BMP5, BMP6, EPGN, FGF10, GRN, HRAS, IGF1, LACRT, NODAL, NR4A3, OSR1, PAX2, PKHD1, SCAND3, TCF7L2, ZNF304

Genes annotated directly: involved in, IEA; ISS (4):
C5AR1, SOX9, MYC, TGFA

Further genes annotated to more specific terms (76):
ANG, RREB1, EMC10, FOXE3, F3, NR4A1, APLNR, AKT3, VEGFA, GDF2, TNFAIP3, SOX11, ADAM17, FGFR1, CCL26, AGTR1, EGR3, ZNF703, FZD7, ODAM, NRP2, PIK3CD, PTPRN, SAAL1, THBS4,
PRKD2, CCL11, PRKD1, HPN, STXBP4, SP1, PTN, ACVRL1, TGFBR1, NOTCH2, NRP1, HTR2B, CDH3, WNT5A, LOC716890, MYDGF, SCG2, NRAS, CDC42, HMGB2, FGFBP1, PLCG1, A0A5F7ZAL9, TGM1, KDR,
SIRT1, CCR3, GATA2, CLDN1, RTN4, MDK, HMOX1, PDGFB, STAT5A, AKT1, PRKCA, WNT7A, FLT4, EGF, EXTL3, ITGB3, ECM1, IL10, PDPK1, ITGA4, SIRT6, NUS1, CDH13, JCAD, MMP12,
PPP1R16B

GO term: positive regulation of epithelial cell proliferation
Any process that activates or increases the rate or extent of epithelial cell proliferation.
Identifier: GO:0050679
Synonyms: up regulation of epithelial cell proliferation; up-regulation of epithelial cell proliferation; upregulation of epithelial cell proliferation
Parent terms: is a positive regulation of cell population proliferation; is a regulation of epithelial cell proliferation
Regulates: positively regulates epithelial cell proliferation
Child terms with annotated genes: positive regulation of endothelial cell proliferation (56); positive regulation of keratinocyte proliferation (10); positive regulation of mammary gland epithelial cell proliferation (3); positive regulation of urothelial cell proliferation (1); positive regulation of epithelial cell proliferation involved in wound healing (6); positive regulation of epithelial cell proliferation involved in lung morphogenesis (1); positive regulation of synoviocyte proliferation (1); positive regulation of type B pancreatic cell proliferation (1); positive regulation of hepatocyte proliferation (4); positive regulation of lens epithelial cell proliferation (2)
